retinitis pigmentosa 25
Danio rerio, Alliance of Genome Resources disease annotations

A retinitis pigmentosa that has material basis in mutation in the EYS gene on chromosome 6q12.

Identifier: DOID:0110384
Synonyms: EYS-RELATED CONDITION; EYS-RELATED DISORDERS; retinitis pigmentosa type 25; RP25
Parent terms: is a autosomal recessive disease; is a retinitis pigmentosa
Evidence codes: IEA electronic annotation

Associated genes (1):
- eys (EGF-like photoreceptor maintenance factor): implicated via orthology, IEA based on EYS (Hsa)
